microRNA set: positive regulation of microtubule plus-end binding (GO:1903033)
Species: Rattus norvegicus
Database: miEAA, GO Annotations indirect mature

microRNAs (1):
- rno-miR-290
